Levonordefrin
Homo sapiens, Enrichr library MAGMA Drugs and Diseases

Set type: genes mapped to variants associated with a trait
Resource: https://github.com/nybell/drugsets/tree/main/DATA/GENESETS

Genes (15):
RECQL, POLK, ADRA1A, ADRA2A, ADRA1B, ADRA2B, SLC6A2, ADRA1D, HIF1A, APEX1, ALOX15, KDM4E, EHMT2, HSD17B10, ADRA2C
